xanthomatosis
Homo sapiens, Harmonizome dataset HPO Gene-Disease Associations

A lipid storage disease that is characterized by the desposition of yellowish cholesterol-rich material in tendons or other body parts. (Human Disease Ontology, DOID_3345)

Link: http://compbio.charite.de/hpoweb/showterm?id=HP:0000991
Set type: phenotype
Association: gene-phenotype associations by mapping disease genes to disease phenotypes
Measurement: association by data aggregation

Genes (14):
APOE, TTPA, APOC2, G6PC1, LMNA, APOB, LDLR, SLC37A4, LDLRAP1, LPL, EPHX2, SMPD1, LIPC, CYP27A1
